Set: PCDHAC2
Species: Homo sapiens
Database: Enrichr library BioPlex 2017
Set type: proteins that physically interact with the named protein or belong to its complex
Resource: http://bioplex.hms.harvard.edu/

Genes (35):
- ABCC10 (ATP binding cassette subfamily C member 10)
- BTN2A2 (butyrophilin subfamily 2 member A2)
- C2CD2L (C2CD2 like)
- CDC20 (cell division cycle 20)
- CGRRF1 (cell growth regulator with ring finger domain 1)
- DAG1 (dystroglycan 1)
- DAGLB (diacylglycerol lipase beta)
- DHRS7 (dehydrogenase/reductase 7)
- EDA (ectodysplasin A)
- EPHB4 (EPH receptor B4)
- FRMD5 (FERM domain containing 5)
- GHDC (GH3 domain containing)
- HMOX1 (heme oxygenase 1)
- KCNJ11 (potassium inwardly rectifying channel subfamily J member 11)
- LAPTM4B (lysosomal protein transmembrane 4 beta)
- LMBR1 (limb development membrane protein 1)
- LSR (lipolysis stimulated lipoprotein receptor)
- MACO1 (macoilin 1)
- NUS1 (NUS1 dehydrodolichyl diphosphate synthase subunit)
- PALS1 (protein associated with LIN7 1, MAGUK p55 family member)
- PATJ (PATJ crumbs cell polarity complex component)
- PCNX3 (pecanex 3)
- PDE3B (phosphodiesterase 3B)
- PDZD8 (PDZ domain containing 8)
- PIGQ (phosphatidylinositol glycan anchor biosynthesis class Q)
- RAB23 (RAB23, member RAS oncogene family)
- RAB6B (RAB6B, member RAS oncogene family)
- RAD54L2 (RAD54 like 2)
- RPL23 (ribosomal protein L23)
- SMPD2 (sphingomyelin phosphodiesterase 2)
- ST7 (suppression of tumorigenicity 7)
- SYNGR2 (synaptogyrin 2)
- TMEM223 (transmembrane protein 223)
- TMEM258 (transmembrane protein 258)
- ZDHHC18 (zDHHC palmitoyltransferase 18)
